Organism: Drosophila melanogaster
Source: Alliance of Genome Resources curated wild-type expression
Further genes annotated only to more specific terms: 1729

Genes expressed here (1):
- Vsx1 (Visual system homeobox 1): (first instar larval stage, immunohistochemistry) PMID:18723351

Structure: cuboidal/columnar epithelium
An epithelium consisting of columnar shaped cells.
Identifier: FBbt:00007027
Parent terms: is a epithelium
Child terms with annotated genes: epidermis (1416); wing pouch (216); mesothoracic tergum primordium (39); wing hinge primordium (173); disc epithelium proper (9); oocyte associated follicular epithelium (70); adult posterior midgut epithelium (24); adult anterior midgut epithelium (1); presumptive scutum (2); presumptive scutellum (2); presumptive prescutum (1); presumptive capitellum (11); midgut epithelium (191); terminal epithelium of testis (2); presumptive anterior notal wing process (1); presumptive posterior notal wing process (1); presumptive tegula (5); presumptive 1st axillary sclerite (1); presumptive 3rd axillary sclerite (1); presumptive 4th axillary sclerite (1); presumptive axillary cord (1)
